Organism: Homo sapiens
Source: Enrichr library DSigDB
Set type: genes related to a drug: targets, kinase assay hits, perturbation signatures and literature links
Resource: http://tanlab.ucdenver.edu/DSigDB/DSigDBv1.0/

Genes (11):
NR3C1, IL6R, CXCL8, AR, TDP1, ABCB1, CCL2, CCL4, ESR1, CCL5, VEGFA

Set: proscillaridin CTD 00006639
